Phenotype: Elevated urinary 5-amino-4-imidazolecarboxamide-riboside level
Species: Homo sapiens
Database: Human Phenotype Ontology gene annotations
Description: Increased amount of 5-amino-4-imidazolecarboxamide(AICA)-riboside in the urine. AICA-riboside is the dephosphorylated counterpart of AICAR, an intermediate of de novo purine biosynthesis.
Identifier: HP:0034565
Synonyms: Elevated urinary AICA-riboside level
Parent terms: is a Abnormal urinary purine level

Genes with this phenotype in their diseases (1):
- ATIC (5-aminoimidazole-4-carboxamide ribonucleotide formyltransferase/IMP cyclohydrolase): AICA-ribosiduria (OMIM:608688, 1/1)
